Organism: Homo sapiens
Source: ChEA3 tissue library, other lower GI
Content: genes co-expressed with the factor in samples of this tissue

Co-expressed genes (300):
PPIP5K2, ZNF644, ZNF518B, HACE1, RICTOR, PIK3C3, MAP4K3, ZMYM2, ANGEL2, SNX13, RP11-536C10.3, NHLRC2, PHC3, CACUL1, ZNF638, MED13, ZNF782, ZBTB37, ZNF678, ZNF484, HCFC2, PTPN4, ZNF441, MATR3, BRWD1,
SMAD4, BRWD3, ZC3H11A, UBE3A, MON2, CEP120, NSD3, CHD1, ZZZ3, RPS6KC1, ZYG11B, XPO4, ATF7IP, TRIM33, TEX35, ZNF141, PDS5A, ZBTB44, ZDHHC21, ZNF12, LATS1, RC3H1, ZNF17, SP3, RC3H2,
PTBP2, PTAR1, ZNF736, MIB1, SENP6, KANSL1L, MKLN1, RIF1, LRP6, ALG10B, LTN1, ZNF493, SLC35A5, TENT2, USP33, RLF, ATXN7, ZNF780B, UBR3, BRAF, VPS54, ATAD2B, PKN2, TBL1XR1, KLHL7,
PLEKHA8, MED23, SCFD1, PUS7L, ZNF33B, ZNF776, ACVR2B, EPC2, SMCHD1, RANBP2, ZNF254, PCNX4, USP37, SMARCAD1, UBA6, TAS2R64P, FBXL4, PCM1, TOGARAM1, CLOCK, HECTD1, VPS50, ARHGAP5, SNX14, MARCHF7,
ATF2, TAS2R14, ZNF207, DMTF1, TRAPPC11, DIS3, RASA1, ZBTB11, N4BP2L2, CCNC, MTMR7, OR11A1, LRRC40, TRPM7, APPBP2, ZNF227, PHF20L1, ZNF594, CAPN7, ZNF75D, ICE2, TRAPPC8, TPP2, SP4, RBAK,
AQR, GGNBP1, TMEM106B, RGPD6, ZFP62, ZBTB41, TAS2R15P, LNPEP, TMEM168, FPGT, RLIM, ARHGAP12, SOS2, AC073052.1, NCBP1, STAG1, MORC3, LIN54, CDH12P2, ZNF148, PDE7A, CAND1, RB1CC1, ASB4, ATP7A,
PPM1A, SF3B1, AEBP2, UBR1, PGBD2, AKAP11, ZNF84, HECTD2, ZNF451, HTRA4, SPATA6, PEX1, USP15, DICER1, LECT2, CRYZP1, PYGO1, ZNF112, SOS1, MINDY3, GFM2, RSPRY1, PIAS2, NUP58, ATP11C,
RNF138, RALGAPA1, ARL5A, DMXL1, STAG2, ACAP2, WAPL, CEP85L, PPP6R3, RUFY2, TASOR, ZFAND4, ZNF510, ARID2, PIK3C2A, RELCH, UHRF2, LEMD3, CHML, SCAF11, SCYL2, SPAG9, TRIM23, USP45, SAMTOR,
ZC3H11D, MAP3K2, DZIP3, DHX15, GPBP1, TAS2R31, MBTD1, FBXL3, ZPBP2, ARFGEF1, SMC6, TAS2R20, ZNF33A, COG3, MRPL42, GNPDA2, OPA1, ZNF354C, KRR1P1, BTBD1, TECRL, MTAP, EFCAB7, EFCAB13, MAP3K7,
FBXO3, HNRNPLL, DYRK1A, ZNF654, RBM26, LAMTOR3, CASD1, PIK3CA, NUDT13, SMAD5, RASA2, RBM12B, DOP1A, GPR180, PFN1P2, RP11-749H20.3, FNBP1L, PAXBP1, ETAA1, MRPS30, RBM12, NUFIP2, WFDC11, DNAJB14, DELEC1,
RCOR3, MAPK8, ITCH, IREB2, IPO11, NPAT, AGTPBP1, YTHDC2, ZNF37A, MYNN, ZNF780A, ZNF45, G2E3, HAUS6, GEN1, ATE1, NEDD1, STRN, BRD10, ERCC6, SETDB2, CARF, KATNAL1, TAS2R19, AFF4,
ZNF772, MAP2K4, ZFP28, ZNF420, UBE4A, CHUK, FHIP2A, AP000866.1, ARL5B, ZMYM1, FEZ2, KTN1, DCUN1D1, FRS2, TET2, FNIP1, CPSF6, AL596220.1, INTS6L, E2F5, MANEA, ZNF107, N4BP2, FAN1, ZFYVE9

Transcription factor: ZNF235 (zinc finger protein 235)
